# primitive streak formation

Organism: Bos taurus
Source: Gene Ontology annotations
Aspect: biological process
Evidence codes: IEA electronic annotation; ISS sequence or structural similarity

The developmental process pertaining to the initial formation of the primitive streak from unspecified parts. The primitive streak is a ridge of cells running along the midline of the embryo where the mesoderm ingresses. It defines the anterior-posterior axis.

Genes annotated directly (2):
- PRICKLE1 (prickle planar cell polarity protein 1): involved in, IEA
- OTX2 (orthodenticle homeobox 2): involved in, ISS

Identifier: GO:0090009
Parent terms: is a anatomical structure formation involved in morphogenesis; part of gastrulation with mouth forming second; part of anterior/posterior axis specification
